Organism: Pseudomonas aeruginosa PAO1
Source: Gene Ontology annotations
Aspect: biological process
Evidence codes: IBA biological aspect of ancestor; IMP mutant phenotype

Genes annotated directly (7):
- braG (ABC transporter ATP-binding protein): involved in, IMP PMID:18833300
- braC (branched-chain amino acid ABC transporter substrate-binding protein BraC): involved in, IMP PMID:18833300
- braE (branched-chain amino acid ABC transporter permease BraE): involved in, IMP PMID:18833300
- PA4910 (ABC transporter ATP-binding protein): involved in, IMP PMID:18833300; IBA
- braD (branched-chain amino acid ABC transporter permease BraD): involved in, IMP PMID:18833300; IBA
- PA4912 (branched-chain amino acid ABC transporter): involved in, IMP PMID:18833300; IBA
- braF (ABC transporter ATP-binding protein): involved in, IMP PMID:18833300; IBA

GO term: D-alanine transmembrane transport
The process in which D-alanine, the D-enantiomer of 2-aminopropanoic acid,  is transported across a lipid bilayer, from one side of a membrane to the other by means of some agent such as a transporter or pore.
Identifier: GO:0042941
Parent terms: is a amino acid transmembrane transport; is a alanine transport; is a D-amino acid transport; is a carboxylic acid transmembrane transport
